ZZZ3 (zinc finger ZZ-type containing 3)
Homo sapiens, ChEA3 tissue library, heart

Content: genes co-expressed with the factor in samples of this tissue

Co-expressed genes (300):
CERK, PTGDR, ZCCHC2, TSPAN32, SLC35A2, CTSS, CYBB, SH3TC2, CABP4, ARHGAP18, ACSL3, TMEM40, EP300, IFRD1, AZIN1, H2AC12, SHOC2, RBPMS2, ITPKB, WDR13, KLF9, PGD, MANF, EHD4, NCKAP1,
IFIT1, ZBTB4, ZC3HAV1, DACT3, TRMT44, CYBRD1, SENP6, CIRBP, ZNF514, GTF2A1, MMRN1, DCUN1D1, CCSAP, HPSE, NBPF2P, RP3-369A17.6, C9orf40, RP11-1109M24.7, ST13P13, HNRNPA3P4, LAMTOR5P1, RP11-231P20.2, ADGRE3, RAB3GAP2, TOP3A,
ABCC3, GLI1, RAB27A, IKZF1, PFKFB4, PPIP5K2, OOSP1, NFAM1, ALOX15, CD300A, SPATA18, MACO1, ADGRE1, TIFA, PRICKLE3, F13A1, SAMD9L, MAP3K1, ZNF217, USP15, PTENP1, RSL24D1, LYN, CNOT8, VMP1,
IL16, DTX3L, KDM7A, RTN3, MCMBP, SIGLEC10, ZFYVE27, CLC, PROCR, TLCD4, SPOPL, GLRX5, CORO1A, ERBIN, CDS2, PTPN18, SMCHD1, UBA7, SUOX, GLIPR2, TSC1, PIK3AP1, PHIP, TRA2A, TMEM87B,
FGD5, MGAM, UBQLN4, TACC3, DDX39A, KIDINS220, PHF20L1, TFDP1, MIDN, SFT2D2, ENTPD4, NHLH2, TUBA1A, SORL1, ARHGDIB, ADCY9, SERF2, LIN28A, NCOA3, TUBB1, NIN, BICC1, UBE2N, ZNF136, IGF2BP1,
STK38L, CADM1, ZNF75A, SP2, KMT2C, TSC2, DCP2, SEC62, NUMB, MED13L, SLCO3A1, KLF2, PPM1A, FAU, CLTA, RNF10, HLA-C, FTH1P10, SLC25A37, TMC5, USP28, SIRPA, CLCN3, ARHGEF40, CELF2,
ULK1, USP47, TLN1, PNRC1, GNA13, RP11-432B6.1, FCGRT, NOP56, AP004290.1, PIGFP2, ARAP1, CTC1, SAMM50P1, RP11-508N12.3, RP1-261D10.1, THUMPD3P1, RPS29P22, RP11-491H9.4, RP11-311B14.1, RP11-491H9.3, KATNBL1P3, RBM22P4, OR7A19P, RP11-299A16.1, TAS2R63P,
CEP192, GCNT1P1, SELL, AC104058.1, AC064850.4, AC067940.1, RPL17P25, RP11-406H23.5, TIMM9P1, TAS2R50, RP11-278C7.2, RP11-673D15.7, RP11-474L11.5, RPL39P26, RP11-439E19.6, RANBP17, HNRNPUL2-BSCL2, HERPUD1, RP11-373N22.4, RP11-132J14.3, RP11-65E10.1, SUMO2P14, RP11-277I20.3, RP11-841C19.1, RP11-263C24.3,
RP11-403E24.1, RP4-714D9.4, BARD1, RP11-317B17.3, NPM1P14, DLEC1, AL133244.1, SUPT4H1P1, RPL35AP23, RP11-549L6.2, DYNC2H1, AC011406.2, RP11-384B12.3, N4BP2, RP11-473O4.1, CCDC93, RP11-351O1.4, SOD2P1, PDSS1P1, AC007312.3, CTB-152G17.5, MTRNR2L1, MACF1, AC073052.1, LLPHP2,
OR13D3P, TBC1D32, RP11-378J18.6, ATP6V1G1P6, MRPS10P1, RP11-641C17.4, NUDT19P4, RP11-608O8.2, HIPK3, RP11-22B10.3, OR52H1, RP11-337A23.5, FAM106DP, AC159540.14, RP1-134O19.3, SFR1P1, TEX55, RP11-420K10.1, AC068724.1, RP11-693N9.1, AP004289.2, RP3-428A13.1, RPL17P19, FLNB, HFM1,
RP11-210N13.1, CTB-51E13.1, SULT1C3, TAS2R30, ZNF644, RP11-72B4.2, RPL21P32, MTND2P2, AC006461.2, EEF1A1P32, CIAO2AP1, RP11-272L13.2, METTL21AP1, TBC1D31, NDUFB4P2, RP1-3E10.2, AC002542.2, RP11-737O24.3, RP11-1017G21.3, AIMP1P1, KIAA0825, RPS29P2, IL3, NDUFAF4P1, CSRNP3,
BNIP3P10, RP11-556O9.4, ESCO2, NDUFB4P1, RP11-1264N5.1, ALDH7A1P2, RP11-10L12.2, RP11-144O23.8, RP11-575G13.2, CRYBG3, DUTP7, CEP350, AC006195.2, BTF3P12, RP11-588D3.1, SNRPGP18, AC027612.3, RP11-180P8.4, OR2D2, RP11-809N8.6, RP11-712L6.8, MTND6P32, RP11-674I16.2, CTC-329H14.1, IKZF2
